cellular response to interleukin-11
Homo sapiens, Gene Ontology annotations

Any process that results in a change in state or activity of a cell (in terms of movement, secretion, enzyme production, gene expression, etc.) as a result of an interleukin-11 stimulus.

Identifier: GO:0071348
Synonyms: cellular response to IL-11
Parent terms: is a response to interleukin-11; is a cellular response to cytokine stimulus
Aspect: biological process
Evidence codes: IEA electronic annotation; ISS sequence or structural similarity

Genes annotated directly (1):
- SBNO2 (strawberry notch homolog 2): involved in, ISS; IEA
